# gga-miR-6683-3p

Organism: Gallus gallus
Source: miRDB v6.0
Method: targets predicted by MirTarget, scored from 50 to 100; a score above 80 is most likely real

Predicted targets, score 80 to 90 (67):
- MAP2 (microtubule associated protein 2)
- PPP3R1 (protein phosphatase 3 regulatory subunit B, alpha)
- SLC5A11 (solute carrier family 5 member 11)
- EPHB2 (EPH receptor B2)
- HSD17B3 (hydroxysteroid 17-beta dehydrogenase 3)
- XKR6 (XK related 6)
- ARHGEF33 (Rho guanine nucleotide exchange factor 33)
- STK36 (serine/threonine kinase 36)
- ABHD12 (abhydrolase domain containing 12)
- NPAT (nuclear protein, coactivator of histone transcription)
- SHISA6 (shisa family member 6)
- RXFP2 (relaxin/insulin-like family peptide receptor 2)
- LPCAT2 (lysophosphatidylcholine acyltransferase 2)
- SACK1B (scaffolding CK1 anchoring protein B)
- SRD5A1 (steroid-5-alpha-reductase, alpha polypeptide 1 (3-oxo-5 alpha-steroid delta 4-dehydrogenase alpha 1))
- CXCL21 (C-X-C motif chemokine ligand 21)
- DGKG (diacylglycerol kinase gamma)
- SLC1A3 (solute carrier family 1 member 3)
- FBXW7 (F-box and WD repeat domain containing 7)
- PHF13 (PHD finger protein 13)
- KCNF1 (potassium voltage-gated channel modifier subfamily F member 1)
- KLHL35 (kelch like family member 35)
- INSR (insulin receptor)
- CALN1 (calneuron 1)
- ARCN1 (archain 1)
- CNNM2 (cyclin and CBS domain divalent metal cation transport mediator 2)
- LRCH2 (leucine rich repeats and calponin homology domain containing 2)
- RTN4RL1 (reticulon 4 receptor like 1)
- FHL3 (four and a half LIM domains 3)
- WNT9B (Wnt family member 9B)
- TP53I11 (tumor protein p53 inducible protein 11)
- GPR148 (G protein-coupled receptor 148)
- CENPX (centromere protein X)
- CSRNP2 (cysteine and serine rich nuclear protein 2)
- SLC38A12 (solute carrier family 38 member 12)
- SLCO5A1 (solute carrier organic anion transporter family member 5A1)
- SURF4 (surfeit 4)
- PNPO (pyridoxamine 5'-phosphate oxidase)
- CCDC117 (coiled-coil domain containing 117)
- LOC771995 (keratin, type I cytoskeletal 42-like)
- SFXN5 (sideroflexin 5)
- RNF152 (ring finger protein 152)
- MRPS16 (mitochondrial ribosomal protein S16)
- AGAP1 (ArfGAP with GTPase domain, ankyrin repeat and PH domain 1)
- ZNF827 (zinc finger protein 827)
- CCNDBP1 (cyclin D1 binding protein 1)
- SLC43A2 (solute carrier family 43 member 2)
- ADRB2 (adrenoceptor beta 2)
- HSD3B1 (hydroxy-delta-5-steroid dehydrogenase, 3 beta- and steroid delta-isomerase 1)
- GTF2E2 (general transcription factor IIE subunit 2)
- TSHZ2 (teashirt zinc finger homeobox 2)
- TMEM106C (transmembrane protein 106C)
- CHRNB3 (cholinergic receptor nicotinic beta 3 subunit)
- EHMT1 (euchromatic histone lysine methyltransferase 1)
- UQCRC1 (ubiquinol-cytochrome c reductase core protein 1)
- TMCO4 (transmembrane and coiled-coil domains 4)
- L3MBTL4 (l(3)mbt-like 4 (Drosophila))
- UBE2Z (ubiquitin conjugating enzyme E2 Z)
- GPM6B (glycoprotein M6B)
- LOC419171 (family with sequence similarity 83, member D)
- SCUBE3 (signal peptide, CUB domain and EGF like domain containing 3)
- CRTC1 (CREB regulated transcription coactivator 1)
- RCBTB1 (RCC1 and BTB domain containing protein 1)
- BCL2L13 (BCL2 like 13)
- ARNT2 (aryl hydrocarbon receptor nuclear translocator 2)
- PLEKHO2 (pleckstrin homology domain containing O2)
- KCNK2 (potassium two pore domain channel subfamily K member 2)

Predicted targets, score 90 to 100 (14):
PLEKHD1, GABBR2, ZMYM4, LRP12, TPM3, AMBRA1, ACOT2, CDC40, IFFO2, KIF3B, NDFIP2, KLHL18, DHCR7, SOGA1

Transcript models since retired from RefSeq, score 80 or more (36):
- XM_001233399
- XM_001235392
- XM_004942641
- XM_004947485
- XM_004947772
- XM_004947774
- XM_015275348
- XM_015275351
- XM_015275687
- XM_015276331
- XM_015276336
- XM_015276341
- XM_015281000
- XM_015281090
- XM_015281092
- XM_015282979
- XM_015283984
- XM_015286401
- XM_015286402
- XM_015286403
- XM_015286404
- XM_015286405
- XM_015286406
- XM_015286407
- XM_015286408
- XM_015286409
- XM_015286411
- XM_015287588
- XM_015296439
- XM_015296771
- XM_015297033
- XM_015297746
- XM_015297752
- XM_015297806
- XM_417632
- XM_421181
